Organism: Homo sapiens
Source: Human Phenotype Ontology gene annotations

Genes with this phenotype in their diseases (1):
- LPL (lipoprotein lipase): hyperlipidemia, familial combined, LPL related (OMIM:144250)

Phenotype: Elevated circulating apolipoprotein B concentration
The concentration of apolipoprotein B in the blood circulation is above the upper limit of normal.
Identifier: HP:0031798
Synonyms: Elevated ApoB level; Elevated apolipoprotein B level
Parent terms: is a Elevated circulating apolipoprotein concentration
